# Cat cry

Organism: Homo sapiens
Source: Human Phenotype Ontology gene annotations

The presence of a characteristic high-pitched cry that sounds similar to the meowing of a kitten.

Genes with this phenotype in their diseases (3):
- CTNND2 (catenin delta 2): Monosomy 5p syndrome (ORPHA:281, very frequent)
- SEMA5A (semaphorin 5A): Monosomy 5p syndrome (ORPHA:281, very frequent)
- VPS13B (vacuolar protein sorting 13 homolog B): Cohen syndrome (ORPHA:193, frequent)

Identifier: HP:0200046
Synonyms: cat-like cry
Parent terms: is a Abnormal cry
